Disease: allergic contact dermatitis
Species: Mus musculus
Database: Rat Genome Database disease ontology annotations
Description: A contact dermatitis that is an allergic skin reaction to foreign chemical or substances leading to red, itchy, weepy reaction where the skin has come into contact with a substance that the immune system recognizes as foreign.
Identifier: DOID:3042
Synonyms: Allergic Contact Dermatitides; allergic eczema; Allergic Eczematous Dermatitides; Allergic Eczematous Dermatitis; atopic eczema
Parent terms: is a contact dermatitis; is a Delayed Hypersensitivity
Child terms with annotated genes: atopic dermatitis (137)
Evidence codes: IDA direct assay; IEP expression pattern; IMP mutant phenotype; ISO sequence orthology

Genes annotated directly (110):
- Npsr1 (neuropeptide S receptor 1): treatment, ISO PMID:24439655
- Il2 (interleukin 2): ISO from CTD PMID:11312644
- Pole (polymerase (DNA directed), epsilon): ISO from ClinVar PMID:25741868
- Nampt (nicotinamide phosphoribosyltransferase): ISO from CTD PMID:17374397
- Calcrl (calcitonin receptor-like): ISO from CTD PMID:17374397
- Il2ra (interleukin 2 receptor, alpha chain): ISO from CTD PMID:16033404
- Numa1 (nuclear mitotic apparatus protein 1): ISO from CTD PMID:16033404
- Cyp4f39 (cytochrome P450, family 4, subfamily f, polypeptide 39): ISO from ClinVar PMID:25741868
- Tap2 (transporter 2, ATP-binding cassette, sub-family B (MDR/TAP)): susceptibility, ISO PMID:9303338
- Pim1 (Pim1, proto-oncogene, serine/threonine kinase): ISO from CTD PMID:16033404
- Ccr1 (C-C motif chemokine receptor 1): ISO PMID:18844696
- Ccl19 (C-C motif chemokine ligand 19): ISO from CTD PMID:17597826
- Bmp6 (bone morphogenetic protein 6): ISO from CTD PMID:17374397
- Mir155 (microRNA 155): treatment, ISO PMID:29404871
- Meox1 (mesenchyme homeobox 1): ISO from CTD PMID:16033404
- Ipcef1 (interaction protein for cytohesin exchange factors 1): ISO from CTD PMID:17374397
- Itgam (integrin alpha M): ISO from CTD PMID:16033404
- Jam3 (junction adhesion molecule 3): IMP PMID:16297198
- Nat2 (N-acetyltransferase 2 (arylamine N-acetyltransferase)): susceptibility, ISO PMID:16533241
- Kdr (kinase insert domain protein receptor): ISO PMID:7876550
- Slc7a5 (solute carrier family 7 (cationic amino acid transporter, y+ system), member 5): ISO from CTD PMID:17374397
- Il18bp (interleukin 18 binding protein): treatment, ISO PMID:12874202
- Tlr7 (toll-like receptor 7): ISO from CTD PMID:16033404
- Pdcd10 (programmed cell death 10): ISO from ClinVar PMID:15543491
- Ninj1 (ninjurin 1): ISO from CTD PMID:17374397
- Jam2 (junction adhesion molecule 2): IMP PMID:16297198
- Fgl2 (fibrinogen-like protein 2): ISO from CTD PMID:17374397
- Mmp9 (matrix metallopeptidase 9): IMP PMID:10359808; IMP PMID:10415717; ISO PMID:16977379
- Cyp1a1 (cytochrome P450, family 1, subfamily a, polypeptide 1): ISO from CTD PMID:11312644
- Mrc1 (mannose receptor, C type 1): ISO from CTD PMID:16033404
- Nat1 (N-acetyl transferase 1): susceptibility, ISO PMID:19663877
- Pstpip1 (proline-serine-threonine phosphatase-interacting protein 1): ISO from ClinVar PMID:25741868
- Tlr4 (toll-like receptor 4): IMP PMID:18725520; ISO PMID:20711192
- Igsf6 (immunoglobulin superfamily, member 6): ISO from CTD PMID:16033404
- Flt1 (FMS-like tyrosine kinase 1): ISO PMID:7876550
- Tnf (tumor necrosis factor): ISO from CTD PMID:15849067
- Cd36 (CD36 molecule): ISO from CTD PMID:17374397
- Mxd1 (MAX dimerization protein 1): ISO from CTD PMID:17374397
- Pmm2 (phosphomannomutase 2): ISO from ClinVar PMID:25741868
- Il18 (interleukin 18): IEP PMID:9781803; ISO from CTD PMID:27585668 | treatment, IMP PMID:12874202
- Kmo (kynurenine 3-monooxygenase): ISO from CTD PMID:16033404
- Il1a (interleukin 1 alpha): ISO from CTD PMID:23178550
- Cd3d (CD3 antigen, delta polypeptide): ISO from CTD PMID:17597826
- Socs2 (suppressor of cytokine signaling 2): ISO from CTD PMID:16033404
- Ccr2 (C-C motif chemokine receptor 2): IMP PMID:10899907; ISO from CTD PMID:17374397
- Naa15 (N(alpha)-acetyltransferase 15, NatA auxiliary subunit): ISO from ClinVar PMID:25741868
- Dnah11 (dynein, axonemal, heavy chain 11): ISO from ClinVar PMID:28492532
- Mir21a (microRNA 21a): treatment, ISO PMID:29282578
- Tnfrsf13b (tumor necrosis factor receptor superfamily, member 13b): ISO from ClinVar PMID:16007086
- Osmr (oncostatin M receptor): ISO from ClinVar PMID:25741868
- Fyb1 (FYN binding protein 1): ISO from CTD PMID:16033404
- Tnfaip6 (tumor necrosis factor alpha induced protein 6): ISO from CTD PMID:16033404
- Fas (Fas cell surface death receptor): ISO from ClinVar PMID:25741868
- Plat (plasminogen activator, tissue): ISO from CTD PMID:17374397
- Dock8 (dedicator of cytokinesis 8): ISO from ClinVar PMID:25741868
- Il5 (interleukin 5): ISO from CTD PMID:15347381
- Cntn3 (contactin 3): ISO from CTD PMID:17597826
- Ncf4 (neutrophil cytosolic factor 4): ISO from ClinVar PMID:28492532
- Il4 (interleukin 4): ISO from CTD PMID:12484431
- Vegfa (vascular endothelial growth factor A): ISO PMID:7876550
- Tslp (thymic stromal lymphopoietin): treatment, IEP PMID:30187507
- Aicda (activation-induced cytidine deaminase): ISO from ClinVar PMID:28492532
- Socs1 (suppressor of cytokine signaling 1): ISO from CTD PMID:16033404
- F13a1 (coagulation factor XIII, A1 subunit): ISO from CTD PMID:17374397
- Phlda1 (pleckstrin homology like domain, family A, member 1): ISO from CTD PMID:17374397
- Ifi30 (interferon gamma inducible protein 30): ISO from CTD PMID:17597826
- Slc6a1 (solute carrier family 6 (neurotransmitter transporter, GABA), member 1): ISO from ClinVar PMID:25363768
- Nfe2l2 (nuclear factor, erythroid derived 2, like 2): ISO from CTD PMID:23564646
- Card11 (caspase recruitment domain family, member 11): ISO from ClinVar PMID:28492532
- Abca6 (ATP-binding cassette, sub-family A member 6): ISO from CTD PMID:17374397
- Ogg1 (8-oxoguanine DNA-glycosylase 1): IMP PMID:15677345
- Sele (selectin, endothelial cell): ISO from CTD PMID:17597826
- Ccl5 (C-C motif chemokine ligand 5): IEP PMID:15491423
- Slc2a3 (solute carrier family 2 (facilitated glucose transporter), member 3): ISO from CTD PMID:17374397
- Crem (cAMP responsive element modulator): ISO from CTD PMID:17374397
- Tmsb10 (thymosin beta 10): ISO from CTD PMID:17597826
- Ifng (interferon gamma): ISO from CTD PMID:11312644
- Grk2 (G protein-coupled receptor kinase 2): ISO from CTD PMID:16033404
- Ctsc (cathepsin C): ISO from CTD PMID:17374397
- Ccr5 (C-C motif chemokine receptor 5): ISO PMID:16977379
- Ccl17 (C-C motif chemokine ligand 17): IEP PMID:15491423
- Stac (src homology three (SH3) and cysteine rich domain): ISO from CTD PMID:16033404
- St6gal1 (beta galactoside alpha 2,6 sialyltransferase 1): ISO from CTD PMID:16033404
- Il10 (interleukin 10): ISO from CTD PMID:15347381 | treatment, IDA PMID:23760007
- Ccdc39 (coiled-coil domain containing 39): ISO from ClinVar PMID:21131972
- Mc1r (melanocortin 1 receptor): IEP PMID:20126537
- Cish (cytokine inducible SH2-containing protein): ISO from CTD PMID:16033404
- Plcb1 (phospholipase C, beta 1): ISO from ClinVar PMID:25741868
- Sat1 (spermidine/spermine N1-acetyl transferase 1): ISO from CTD PMID:17374397
- Mmp3 (matrix metallopeptidase 3): IMP PMID:10359808; ISO PMID:16977379
- Upp1 (uridine phosphorylase 1): ISO from CTD PMID:16033404
- Spink5 (serine peptidase inhibitor, Kazal type 5): ISO from ClinVar PMID:11511292
- Mki67 (antigen identified by monoclonal antibody Ki 67): IDA PMID:21294775
- Atp1a2 (ATPase, Na+/K+ transporting, alpha 2 polypeptide): ISO from ClinVar PMID:25741868
- Ccr3 (C-C motif chemokine receptor 3): IDA PMID:22075493
- Bcl2 (B cell leukemia/lymphoma 2): ISO from CTD PMID:16033404
- Qpct (glutaminyl-peptide cyclotransferase (glutaminyl cyclase)): ISO from CTD PMID:16033404
- Cidec (cell death-inducing DFFA-like effector c): ISO from CTD PMID:17374397
- Hsd11b1 (hydroxysteroid 11-beta dehydrogenase 1): ISO from CTD PMID:16033404
- Apoe (apolipoprotein E): ISO from ClinVar PMID:25741868
- Emb (embigin): ISO from CTD PMID:17374397
- Nlrc4 (NLR family, CARD domain containing 4): ISO from ClinVar PMID:28492532
- Rab32 (RAB32, member RAS oncogene family): ISO from CTD PMID:17374397
- Spp1 (secreted phosphoprotein 1): ISO from CTD PMID:14555839
- Rgs1 (regulator of G-protein signaling 1): ISO from CTD PMID:17374397
- Prdx4 (peroxiredoxin 4): ISO from CTD PMID:16033404
- Cxcl2 (C-X-C motif chemokine ligand 2): ISO from CTD PMID:23178550
- Ets2 (Ets proto-oncogene 2, transcription factor): ISO from CTD PMID:16033404
- Asrgl1 (asparaginase like 1): ISO from CTD PMID:16033404
- Casp8 (caspase 8): ISO from CTD PMID:16033404

Genes annotated directly: ISO from ClinVar (8):
Cul4b, Kcnj11, Cic, Trio, Lrba, Hydin, Ep300, Cacna1d

Further genes annotated to more specific terms (86):
- Cdsn (corneodesmosin)
- Shoc2 (Shoc2, leucine rich repeat scaffold protein)
- Cx3cl1 (C-X3-C motif chemokine ligand 1)
- F2 (coagulation factor II)
- Il13 (interleukin 13)
- Mbl2 (mannose-binding lectin (protein C) 2)
- Fcgr3 (Fc receptor, IgG, low affinity III)
- Selp (selectin, platelet)
- Nfkbiz (nuclear factor of kappa light polypeptide gene enhancer in B cells inhibitor, zeta)
- Flg (filaggrin)
- Ccl22 (C-C motif chemokine ligand 22)
- Cx3cr1 (C-X3-C motif chemokine receptor 1)
- Ccl11 (C-C motif chemokine ligand 11)
- Vnn1 (vanin 1)
- Tgfb1 (transforming growth factor, beta 1)
- Cxcr3 (C-X-C motif chemokine receptor 3)
- Nod1 (nucleotide-binding oligomerization domain containing 1)
- Traf3ip2 (TRAF3 interacting protein 2)
- Il17f (interleukin 17F)
- Ccl26 (C-C motif chemokine ligand 26)
- Ppara (peroxisome proliferator activated receptor alpha)
- Actl9 (actin-like 9)
- Stat6 (signal transducer and activator of transcription 6)
- Il17a (interleukin 17A)
- Il25 (interleukin 25)
- Ovol1 (ovo like zinc finger 1)
- Ear1 (eosinophil-associated, ribonuclease A family, member 1)
- Col6a5 (collagen, type VI, alpha 5)
- Il31 (interleukin 31)
- Cdk13 (cyclin dependent kinase 13)
- Cxcl10 (C-X-C motif chemokine ligand 10)
- Relb (Relb proto-oncogene, NFKB subunit)
- Il13ra1 (interleukin 13 receptor, alpha 1)
- Ctse (cathepsin E)
- Setx (senataxin)
- Il21r (interleukin 21 receptor)
- Trpv3 (transient receptor potential cation channel, subfamily V, member 3)
- Gstt1 (glutathione S-transferase, theta 1)
- Havcr1 (hepatitis A virus cellular receptor 1)
- Cldn1 (claudin 1)
- Il23a (interleukin 23, alpha subunit p19)
- Slc11a1 (solute carrier family 11 (proton-coupled divalent metal ion transporters), member 1)
- Ngfr (nerve growth factor receptor (TNFR superfamily, member 16))
- Ngf (nerve growth factor)
- Gstm1 (glutathione S-transferase, mu 1)
- Ifnl3 (interferon lambda 3)
- Il33 (interleukin 33)
- Emsy (EMSY, BRCA2-interacting transcriptional repressor)
- Wasl (WASP like actin nucleation promoting factor)
- Cma1 (chymase 1, mast cell)
- Ccl24 (C-C motif chemokine ligand 24)
- Glb1 (galactosidase, beta 1)
- Il6 (interleukin 6)
- Artn (artemin)
- Timd4 (T cell immunoglobulin and mucin domain containing 4)
- Ntrk1 (neurotrophic tyrosine kinase, receptor, type 1)
- Gabbr1 (gamma-aminobutyric acid type B receptor subunit 1)
- Ccdc80 (coiled-coil domain containing 80)
- Mapk8 (mitogen-activated protein kinase 8)
- Bdnf (brain derived neurotrophic factor)
- Ppia (peptidylprolyl isomerase A)
- Il1b (interleukin 1 beta)
- Nfkbia (nuclear factor of kappa light polypeptide gene enhancer in B cells inhibitor, alpha)
- Tlr2 (toll-like receptor 2)
- Hnmt (histamine N-methyltransferase)
- Ccl20 (C-C motif chemokine ligand 20)
- Ctla4 (cytotoxic T-lymphocyte-associated protein 4)
- Il13ra2 (interleukin 13 receptor, alpha 2)
- Phf11d (PHD finger protein 11D)
- Ahr (aryl-hydrocarbon receptor)
- C3 (complement component 3)
- Vdr (vitamin D (1,25-dihydroxyvitamin D3) receptor)
- Gstp1 (glutathione S-transferase, pi 1)
- Pcdh1 (protocadherin 1)
- Ms4a2 (membrane-spanning 4-domains, subfamily A, member 2)
- Il4ra (interleukin 4 receptor, alpha)
- Cldn23 (claudin 23)
- Sharpin (SHANK-associated RH domain interacting protein)
- S100a8 (S100 calcium binding protein A8 (calgranulin A))
- Rnase2a (ribonuclease, RNase A family, 2A (liver, eosinophil-derived neurotoxin))
- Armc9 (armadillo repeat containing 9)
- Tlr8 (toll-like receptor 8)
- Cd40 (CD40 antigen)
- Adam17 (a disintegrin and metallopeptidase domain 17)
- Ccl27a (C-C motif chemokine ligand 27A)
- Tmem79 (transmembrane protein 79)
